Transcription factor: ZFP37 (ZFP37 zinc finger protein)
Species: Homo sapiens
Database: ChEA3, GTEx co-expression library
Content: the 300 genes whose expression follows the factor's most closely across GTEx samples

Co-expressed genes (300):
ZBTB41, ZNF286B, GNPDA2, ZNF568, ZNF112, ZFP82, ZNF566, ZNF285, ZNF286A, ZNF510, ZNF470, ZNF461, ZBED8, ZNF583, ICE1, BBS7, SPIN3, RPAP2, ZNF175, ZNF781, ZNF354C, ZNF549, ZSCAN26, ZNF454, RUNX1T1,
ZNF585A, POLR3F, ZNF420, ZNF197, GPALPP1, PGBD1, ZNF132, RBFOX2, BICD1, ZFP30, RUFY2, HNRNPA1L2, MAP3K12, ZNF879, ZNF614, USP45, ZNF501, ZNF585B, DROSHA, ZNF37A, KIDINS220, BAZ1B, ZNF337, FAM218A, RGS17,
ZFP2, TAS2R4, ZNF528, CROCCP3, GPR173, ZNF660, MSANTD4, LINC02693, ZNF532, ZNF527, ZNF582, MOSMO, ZNF283, ZNF30, ZNF157, TUBGCP4, ICA1L, TNRC6A, RTL5, YAE1, TAS2R14, EML5, ZNF547, RBFADN, USP22,
C2CD5, ZNF542P, ZNF594, TOGARAM1, BIVM, PCDHA7, PHAX, ZNF484, ZNF25, NKAPD1, SPOCK1, KCTD6, TERF1, LRRC74BNL, ZNF521, PCDHA2, SOCS5, FAM66C, ZNF221, ZFP28, RFXAP, ZNF382, ZNF181, TRAF3IP2-AS1, ZDBF2,
TIGD7, PRELID3A, NF1, GPATCH8, ZNF248, ZNF471, ANKRD13C, EID2B, FAM133B, ZNF302, PCDHGA6, TRPC1, ZNF605, TNKS, ZNF582-DT, TAS2R19, ZNF441, DYNC1H1, GPRASP1, ZNF214, ZNF347, PRRT2, ZSCAN30, CHM, THAP10,
UPF3B, MBD5, MICU3, ZNF785, GDNF-AS1, KMT2A, KIAA1614, ZDHHC17, ALS2, ZNF260, BBS10, ZNF502, SLC35B4, VSX1, GOPC, SALL2, MINDY2, LINC01772, TRIM23, TMC2, ZIK1, ZNF790-AS1, USP51, BOLA3-DT, RPRD2,
CLASP2, PCDHGB2, ZNF32-AS2, MAB21L1, CFL1P1, ZFR, ZNF540, SCRN1, HDX, BMI1, PCNP, DNM2, ZNF790, VN1R1, USP33, NLGN2, CPLANE1, SP4, ZFPM2, VAMP8, GRIK2, HACE1, RBM4B, ZNF835, POMGNT2,
ZNF702P, KBTBD3, MBLAC2, KCND2, KPNA5, IPO9, ZNF404, ZNF615, NBEA, NAV3, HCG11, VAX2, PSIP1, CCDC175, ATG12, ZNF146, NPR2, MATR3, TNRC6C, PCDHGA9, PCDHA6, ASH1L, XKR7, PKD1, ANKRD28,
MYT1, SMIM8, UBAP1L, FERRY3, HERC2, CEP120, PCBP4, ZFP90, CFAP418, HEATR6, GPR137C, LCA5, MTCL2, ASNSD1, ZNF721, LIN52, ZNF596, NRXN3, EIF4A2, USP27X-DT, ADAM22, C5orf24, ZNF493, ZC3H12B, ADAM20P1,
ARHGAP21, GPR180, FRS2, RNF146, STXBP5L, CASP8AP2, NEMF, CERS5, GNB5, MTCL1, F11R, CEP290, NPIPA2, FTO, ZIC4, CYP2U1, ZNF32-AS1, TSPYL3, LINC02449, PCDHGC4, ZNF491, ZFYVE9, PCDHGA5, ZSCAN23, SPART,
CLVS2, PAX6, PCDHA8, ZNF644, ZNF519, PCDHA3, ARB2A, NSD3, SYT4, ZNF626, PCDHGA4, GSTK1, UNC80, MTBP, SCN8A, CADM3, ZNF793, PAXIP1-AS2, CEP170, FOXD4, ZNF576, LATS1, CAMSAP2, KLHDC1, UGDH-AS1,
FSTL5, ANKRD26, KBTBD6, KHDC1, PCDHB18P, ZNF225, TRIM67, ARL14EP, RGS11, LINC00304, ZIC3, SCAMP2, ZNF425, NREP, ZKSCAN8P1, PIK3C3, KRABD4, PRIMPOL, EPC2, DTX3, ERC1, SLC45A1, ATF2, CELSR3, PURB
